# lovo

Organism: Homo sapiens
Source: Harmonizome dataset GeneRIF Biological Term Annotations
Set type: biological term
Association: gene-biological term associations from literature-supported statements describing functions of genes
Measurement: association by literature curation

Genes (30):
- AZGP1 (alpha-2-glycoprotein 1, zinc-binding)
- BIRC6 (baculoviral IAP repeat containing 6)
- BIRC7 (baculoviral IAP repeat containing 7)
- CCKBR (cholecystokinin B receptor)
- CDKN1A (cyclin dependent kinase inhibitor 1A)
- CDKN2A (cyclin dependent kinase inhibitor 2A)
- CLIC1 (CLIC family member 1)
- CTNNB1 (catenin beta 1)
- ESR1 (estrogen receptor 1)
- HK2 (hexokinase 2)
- HNRNPK (heterogeneous nuclear ribonucleoprotein K)
- ITGB1 (integrin subunit beta 1)
- JUN (Jun proto-oncogene, AP-1 transcription factor subunit)
- KCNN4 (potassium calcium-activated channel subfamily N member 4)
- LGALS9 (galectin 9)
- MIR26B (microRNA 26b)
- PARG (poly(ADP-ribose) glycohydrolase)
- PIK3R1 (phosphoinositide-3-kinase regulatory subunit 1)
- PLCG1 (phospholipase C gamma 1)
- PPARD (peroxisome proliferator activated receptor delta)
- PTH1R (parathyroid hormone 1 receptor)
- PTP4A3 (protein tyrosine phosphatase 4A3)
- REG4 (regenerating family member 4)
- SELE (selectin E)
- SMO (smoothened, frizzled class receptor)
- STAT3 (signal transducer and activator of transcription 3)
- TAGLN (transgelin)
- TNF (tumor necrosis factor)
- TP53 (tumor protein p53)
- TPT1 (tumor protein, translationally-controlled 1)
